# Hereditary fructose intolerance syndrome

Organism: Homo sapiens
Source: DisGeNET, all sources
Class: Disease or Syndrome

Score 0.3 or more (1):
ALDOB

Score 0.1 to 0.3 (1):
ANO5

Score below 0.1, mostly text-mined (4):
- HP (haptoglobin)
- KHK (ketohexokinase)
- MLXIPL (MLX interacting protein like)
- SERPINA13P (serpin family A member 13, pseudogene)

UMLS: C0016751
